Disease: episodic ataxia type 1
Species: Rattus norvegicus
Database: Alliance of Genome Resources disease annotations
Description: An episodic ataxia that is characterized by periodic ataxia and frequent myokymic discharges, and has material basis in autosomal dominant inheritance of mutation in the potassium channel gene KCNA1.
Identifier: DOID:0050989
Synonyms: AEM; AEMK; EA1; EAM; episodic ataxia with myokymia; hereditary paroxysmal ataxia with neuromyotonia
Parent terms: is a Myokymia; is a episodic ataxia
Evidence codes: IAGP association of genotype and phenotype; IEA electronic annotation

Associated genes (8):
- Kcna1 (potassium voltage-gated channel subfamily A member 1): implicated, IAGP (Kcna1<Adms>) PMID:22206926; IAGP PMID:22206926 | implicated via orthology, IEA based on KCNA1 (Hsa), Kcna1 (Mmu), Sh (Dme)
- Kcna10 (potassium voltage-gated channel subfamily A member 10): implicated via orthology, IEA based on Sh (Dme)
- Kcna2 (potassium voltage-gated channel subfamily A member 2): implicated via orthology, IEA based on Sh (Dme)
- Kcna3 (potassium voltage-gated channel subfamily A member 3): implicated via orthology, IEA based on Sh (Dme)
- Kcna4 (potassium voltage-gated channel subfamily A member 4): implicated via orthology, IEA based on Sh (Dme)
- Kcna5 (potassium voltage-gated channel subfamily A member 5): implicated via orthology, IEA based on Sh (Dme)
- Kcna6 (potassium voltage-gated channel subfamily A member 6): implicated via orthology, IEA based on Sh (Dme)
- Kcna7 (potassium voltage-gated channel subfamily A member 7): implicated via orthology, IEA based on Sh (Dme)
